N-acylneuraminate cytidylyltransferase activity
Xenopus tropicalis, Gene Ontology annotations

Catalysis of the reaction: CTP + N-acylneuraminate = diphosphate + CMP-N-acylneuraminate.

Identifier: GO:0008781
Synonyms: CTP:N-acylneuraminate cytidylyltransferase activity
Parent terms: is a cytidylyltransferase activity
Aspect: molecular function
Evidence codes: IBA biological aspect of ancestor; IEA electronic annotation

Genes annotated directly (1):
- cmas (cytidine monophosphate N-acetylneuraminic acid synthetase): enables, IEA; IBA
